Relations of Homo sapiens DACT1 in curated interaction databases, through Pathway Commons

DACT1 interacts with AHCYL2 (BioGRID) [PMID 33961781]; APPL1 (IntAct/BioGRID) [PMID 23414517]; ATG14 (BioGRID) [PMID 24980960]; AXIN1 (IntAct) [PMID 22470507]; BECN1 (BioGRID) [PMID 24980960]; BTRC (BioGRID) [PMID 26091241]; C7orf25 (IntAct/BioGRID) [PMID 21900206]; CBX6 (IntAct/BioGRID) [PMID 21282530]; CSNK2B (IntAct/BioGRID) [PMID 21900206]; CTNNB1 (IntAct) [PMID 22470507]; DISC1 (IntAct) [PMID 31413325]; DVL2 (IntAct/BioGRID) [PMID 16446366, 21262972, 25558878]; GRSF1 (BioGRID) [PMID 32645484]; GSK3B (IntAct) [PMID 22470507]; HDAC1 (IntAct/BioGRID) [PMID 18936100, 21718540]; KCNE3 (BioGRID) [PMID 33961781]; LEF1 (BioGRID) [PMID 18936100]; MICAL1 (BioGRID) [PMID 33961781]; MYC (IntAct) [PMID 21150319]; PIK3C3 (BioGRID) [PMID 24980960]; PPP1CC (IntAct/BioGRID) [PMID 21382349]; PRKACA (BioGRID) [PMID 21262972]; SESTD1 (BioGRID) [PMID 33961781]; SFN (IntAct) [PMID 21262972]; SH3GL2 (IntAct/BioGRID) [PMID 21900206].
DACT1 interacts with TK1 (IntAct/BioGRID) [PMID 21900206]; TOP3B (BioGRID) [PMID 35748872]; TP53 (BioGRID) [PMID 32807901]; VHL (BioGRID) [PMID 25825496]; YWHAB (IntAct/BioGRID) [PMID 21262972]; YWHAE (IntAct) [PMID 21262972]; YWHAG (IntAct) [PMID 21262972]; YWHAH (IntAct) [PMID 21262972]; YWHAQ (IntAct) [PMID 21262972]; YWHAZ (IntAct) [PMID 21262972]; ZBTB17 (BioGRID) [PMID 25558878].